Organism: Canis lupus familiaris
Source: Gene Ontology annotations
Aspect: biological process
Evidence codes: IEA electronic annotation

Genes annotated directly (1):
- FCER1G (Fc epsilon receptor Ig): involved in, IEA

Further genes annotated to more specific terms (5):
FCER2, IFNG, MYO1G, NOS2, NR4A3

GO term: Fc receptor mediated stimulatory signaling pathway
The series of molecular signals generated as a consequence of a the binding of the Fc portion of an immunoglobulin by an Fc receptor capable of activating or perpetuating an immune response. The Fc portion of an immunoglobulin is its C-terminal constant region.
Identifier: GO:0002431
Synonyms: Fc receptor mediated stimulatory signalling pathway; Fc-receptor mediated stimulatory signaling pathway
Parent terms: is a immune response-activating cell surface receptor signaling pathway
Child terms with annotated genes: Fc-gamma receptor signaling pathway involved in phagocytosis (4); positive regulation of mast cell activation by Fc-epsilon receptor signaling pathway (1)
